PMC6001411-ijmsv15p0703s1.xlsx-down-regulated-Unnamed 7
Homo sapiens, Enrichr library Rummagene signatures

Study: PMC6001411
Set type: gene sets mined from supplementary tables of open-access papers
Resource: https://rummagene.com/

Labelled down (1854):
AAK1, AARS1, AASS, ABCC1, ABCD3, ABHD18, ABHD2, ABI2, ABL1, ABLIM1, ABR, ACACB, ACAD11, ACADM, ACAT1, ACBD6, ACER3, ACIN1, ACOT11, ACOT9, ACOX1, ACTN2, ACTN4, ACTR2, ACTR3,
ACTR3B, ADAM17, ADAM19, ADAM9, ADAMTS6, ADD3, ADGRL2, ADSL, AEBP2, AFDN, AFF1, AFF3, AFF4, AFG3L2, AFTPH, AGAP1, AGFG1, AGGF1, AGO2, AGO3, AGO4, AGPAT5, AGPS, AGTPBP1, AHCTF1,
AHI1, AHNAK, AHSA1, AKAP10, AKAP13, AKAP7, AKIRIN1, AKT2, AKT3, ALDOA, ALS2, AMD1, AMFR, AMN1, ANAPC1, ANAPC7, ANK2, ANK3, ANKFY1, ANKHD1, ANKHD1-EIF4EBP3, ANKLE2, ANKRD1, ANKRD11, ANKRD12,
ANKRD13C, ANKRD17, ANKRD26, ANLN, ANO5, ANO6, ANP32B, ANTXR2, ANXA1, ANXA6, ANXA7, AP1G1, AP1M1, AP1S2, AP2A2, AP2B1, AP2M1, APBB2, APC, APLP2, APP, APPBP2, APPL1, AQR, ARB2A,
ARCN1, ARF3, ARFGEF1, ARFGEF2, ARHGAP10, ARHGAP12, ARHGAP26, ARHGAP29, ARHGAP32, ARHGAP35, ARHGAP5, ARHGEF12, ARHGEF7, ARID1A, ARID2, ARID5B, ARIH1, ARIH2, ARL6IP4, ARL8B, ARMH3, ARPC2, ARPC4, AS3MT, ASAP1,
ASAP2, ASCC3, ASH1L, ASH2L, ASPH, ASXL2, ATAD2, ATAD2B, ATAD5, ATE1, ATF2, ATF7IP, ATF7IP2, ATG2B, ATG4C, ATG5, ATL2, ATM, ATP11A, ATP13A1, ATP13A3, ATP2A2, ATP2B1, ATP2B4, ATP2C1,
ATP5F1A, ATP5F1C, ATP5PO, ATP8A1, ATP9B, ATRNL1, ATRX, ATXN1, ATXN10, ATXN2, ATXN7, ATXN7L3B, AZIN1, B4GALT6, BACH1, BAIAP2, BANP, BARD1, BAZ2B, BBS9, BBX, BCAS3, BCKDHB, BCL11B, BCLAF1,
BDP1, BFAR, BIRC6, BLTP1, BMPR1A, BMPR2, BMS1, BNIP2, BOLA2, BOLA2B, BPNT1, BPTF, BRAF, BRAP, BRD10, BRD8, BRF2, BRWD1, BTBD10, BTBD7, BZW2, C2CD5, C8orf44-SGK3, CAB39, CACNA1C,
CACNA2D1, CACUL1, CALR, CAMK2D, CAMLG, CAMSAP1, CAMSAP2, CANX, CAP2, CAPN7, CAPRIN1, CAPZA1, CAPZB, CARS2, CASC3, CAST, CBFA2T2, CBLB, CBR4, CCAR1, CCDC126, CCDC14, CCDC50, CCDC6, CCDC66,
CCDC88A, CCDC91, CCND2, CCNI, CCNT2, CCNY, CCSER2, CCT2, CCT3, CCT4, CCZ1, CCZ1B, CD2AP, CD59, CD99L2, CDC14B, CDC14C, CDC27, CDC42, CDC42BPA, CDC42BPB, CDC73, CDIN1, CDK13, CDK14,
CDK17, CDK5RAP2, CDKAL1, CDKL5, CDS1, CEBPZOS, CECR2, CELF1, CEMIP, CEMIP2, CENPC, CEP112, CEP162, CEP170, CEP192, CEP290, CEP350, CEP57, CEP70, CEP85L, CEPT1, CERS6, CFAP251, CFLAR, CGNL1,
CHD2, CHD6, CHD7, CHD9, CHMP5, CHP1, CHST15, CLASP1, CLASP2, CLEC2D, CLNS1A, CMIP, CNOT1, CNOT2, CNOT6, CNOT9, CNST, CNTRL, COA8, COBL, COBLL1, COG2, COG5, COG6, COL11A1,
COL1A2, COL24A1, COL5A1, COL6A2, COMMD1, COP1, COPA, COPG1, COPG2, CORO1C, COX4I1, COX5A, COX7C, CPAP, CPD, CPLANE1, CPNE1, CPNE3, CPSF2, CPSF6, CRAMP1, CRBN, CRCP, CREB5, CREBBP,
CRIM1, CRKL, CRLF3, CRTC1, CRYZL1, CS, CSDE1, CSE1L, CSGALNACT2, CSNK1E, CSNK1G3, CSPP1, CTBP2, CTCF, CTDSPL2, CTNNA1, CTNNAL1, CTNNB1, CTTN, CUL2, CUL3, CUL4A, CUL5, CUX1, CWC27,
CWF19L2, CYP20A1, CYP39A1, CYRIB, DAAM1, DAZAP1, DCAF1, DCAF12, DCAF5, DCAF6, DCAF8, DCAKD, DCBLD2, DCLK2, DCTN5, DCUN1D2, DCUN1D4, DDAH1, DDHD1, DDX10, DDX17, DDX21, DDX42, DDX6, DEK,
DENND1A, DENND1B, DENND3, DENND4A, DENND4C, DENND5A, DENND5B, DENND6A, DGKH, DGLUCY, DHTKD1, DHX33, DIAPH1, DKC1, DLAT, DLC1, DLG1, DLG5, DMAC2, DMD, DMPK, DMXL1, DNAAF11, DNAAF9, DNAJA1,
DNAJC13, DNAJC2, DNAJC3, DNM1L, DNM2, DNMT1, DNMT3B, DOCK1, DOCK5, DOP1A, DOT1L, DPP8, DPY19L1, DPY19L2, DPY19L2P1, DPY19L2P2, DPYSL2, DRC8, DST, DTNA, DUSP16, DYM, DYNC1LI1, DYNC1LI2, DYNC2H1,
DYNLRB1, DYRK1A, DZIP3, EBF3, ECHDC3, ECPAS, EDEM2, EEA1, EED, EEF1A1, EEF1A1P5, EEF1AKMT2, EEF1B2, EEF2, EFCAB3, EFR3A, EFTUD2, EGLN1, EHBP1, EHD2, EHMT1, EIF2A, EIF2AK1, EIF2AK2, EIF2AK4,
EIF2B3, EIF2S2, EIF2S3, EIF2S3B, EIF3A, EIF3B, EIF3E, EIF3H, EIF3I, EIF3L, EIF3M, EIF4A1, EIF4A2, EIF4B, EIF4E3, EIF4ENIF1, EIF4G3, EIF5B, EIF6, ELF2, ELK4, ELMO1, ELP2, EMC2, EMILIN2,
EML4, EMSY, ENAH, ENO1, EP300, EP400, EPAS1, EPB41, EPB41L2, EPB41L4A, EPB41L5, EPC2, EPG5, EPN2, EPS15, EPS15L1, ERBB2, ERBIN, ERCC6L2, ERGIC1, ERGIC3, ERMP1, ESCO1, ESYT2, ETF1,
ETFA, ETNK1, ETS1, EVI5, EVL, EWSR1, EXOC1, EXOC2, EXOC4, EXOC6, EXOC6B, EXOC7, EXOG, EXOSC10, EXOSC9, EYA1, EZH1, EZH2, FADS2, FAF1, FAM107B, FAM120A, FAM13B, FAM171A1, FAM193A,
FAM193B, FAM199X, FAM228B, FAM53B, FANCL, FARP1, FASTKD1, FAT1, FAT4, FBN1, FBN2, FBXL17, FBXL20, FBXL3, FBXL4, FBXL7, FBXO11, FBXO25, FBXO31, FBXW11, FBXW7, FCHSD2, FGD4, FGD6, FGFR2,
FGGY, FHL2, FIP1L1, FKBP3, FKBP5, FLI1, FLNA, FMNL2, FN1, FNBP1, FNBP4, FNDC3A, FNDC3B, FNIP1, FNTA, FOCAD, FOXJ2, FOXJ3, FOXN3, FOXP1, FRMD4A, FRYL, FSCN1, FSD1L, FTO,
FUNDC1, FXR1, G3BP1, G3BP2, GAB1, GABPB2, GALNT17, GALNT7, GAPDH, GAPVD1, GAREM1, GAS2, GATAD2B, GDAP2, GDI2, GFM2, GFPT1, GGNBP2, GID8, GIGYF2, GINM1, GIT2, GLCCI1, GLCE, GLG1,
GLS, GLUD1, GLUD2, GLUL, GLYR1, GMPS, GNAI2, GNAQ, GNB1, GNE, GNS, GOLGA4, GOLIM4, GOLM2, GON4L, GOT2, GPATCH8, GPBP1, GPD2, GPHRA, GPHRB, GPI, GPR107, GSAP, GSDMD,
GSK3B, GSR, GTF2H2, GTF2H2C, GTF2H2C_2, GTF2I, GTF2IRD2, GTF2IRD2B, GUSB, H1-2, H1-3, H4C1, H4C11, H4C12, H4C13, H4C14, H4C15, H4C16, H4C2, H4C3, H4C4, H4C5, H4C6, H4C8, H4C9,
HACE1, HADHA, HADHB, HAPSTR1, HAT1, HDAC4, HDAC9, HDGFL3, HDHD2, HEATR5B, HECTD1, HECTD2, HECW2, HERC1, HERC2, HERC3, HERC4, HERPUD2, HGS, HIF1A, HIPK1, HIPK2, HIPK3, HMBOX1, HMGCS1,
HNRNPA2B1, HNRNPC, HNRNPCL1, HNRNPCL2, HNRNPCL4, HNRNPH1, HNRNPH3, HNRNPLL, HNRNPM, HNRNPU, HNRNPUL1, HOMER1, HOOK3, HP1BP3, HSBP1, HSDL2, HSP90AA1, HSP90AA4P, HSP90B1, HSP90B2P, HSPA9, HSPB1, HTRA1, HUWE1, HYCC1,
IARS2, IDH3B, IFNGR2, IFT172, IFT74, IFT81, IGF1R, ILF2, INPP4B, INPP5A, INSR, INTS3, INTS4, INTS7, INTS8, INTU, IPO11, IPO5, IPO7, IQGAP1, IQSEC1, IREB2, IST1, ITFG1, ITGA1,
ITGAL, ITGAV, ITGB7, ITGB8, ITPR1, JADE1, JAK1, JAK2, JARID2, JAZF1, JCAD, JMJD1C, JPH1, JUN, KANK1, KANSL1, KANSL1L, KAT7, KATNAL1, KATNBL1, KCNH8, KDM1A, KDM2A, KDM3B, KDM4B,
KDM4C, KDM5A, KDM6A, KDM7A, KHDRBS3, KIAA0319L, KIDINS220, KIF13A, KIF1B, KIF20B, KIF5B, KLC1, KLHL2, KLHL24, KLHL7, KMT2C, KMT2E, KMT5B, KNTC1, KPNA1, KPNB1, KRIT1, KRT19, KRTCAP2, KTN1,
LAMB1, LAMC1, LAMP1, LAPTM4B, LARGE1, LARP1, LARP1B, LARP4, LARP4B, LAS1L, LCLAT1, LCORL, LDB1, LDLRAD3, LGR4, LIFR, LIG1, LIG3, LIN9, LMBRD1, LMNB1, LMO7, LNX2, LONP2, LPAR3,
LPGAT1, LPP, LRBA, LRCH3, LRIG2, LRP6, LRPPRC, LRRC37A, LRRC37A2, LRRC37A3, LRRC37B, LRRC8A, LRRFIP2, LSM14A, LTBP1, LTBP4, LUC7L2, LUC7L3, LYPD6, LYPLA1, LYST, LZIC, MACF1, MAGOH, MAN1A2,
MAN1B1, MANBA, MAP3K2, MAP3K4, MAP3K5, MAP4, MAP4K2, MAP4K3, MAP4K5, MAPDA, MAPK1, MAPK8, MAPK8IP3, MAPKAP1, MAPKAPK2, MAPKAPK3, MARCHF6, MARCHF8, MARK3, MAST2, MAST4, MASTL, MAT2A, MATR3, MBNL1,
MBNL2, MBOAT1, MBOAT2, MBTD1, MBTPS1, MCC, MCCC1, MCCC2, MDM2, ME2, MED1, MED13, MED14, MED17, MED29, MEF2A, MEMO1, METAP1, METAP2, METTL15, METTL15P1, METTL3, METTL6, MFF, MFSD8,
MGA, MGAT5, MGRN1, MIB1, MID1, MIMS1, MINDY3, MIS18BP1, MKLN1, MLF2, MLLT10, MLLT3, MMP16, MON2, MPDZ, MPHOSPH9, MPP1, MPRIP, MRC2, MRPL22, MRPS5, MSANTD3-TMEFF1, MSH2, MSH3, MSL1,
MT-ND5, MTA3, MTDH, MTG1, MTHFD2L, MTMR1, MTMR10, MTMR3, MTPN, MTREX, MTRR, MTSS1, MTUS1, MYBL2, MYBPC3, MYCBP2, MYH10, MYH3, MYH9, MYL9, MYO1C, MYO1D, MYO1E, MYO5A, MYO9A,
MYO9B, MYOCD, MYOF, MYPN, MYSM1, N4BP2L2, NAA16, NAA25, NAAA, NAALADL2, NAB1, NAE1, NAP1L1, NAP1L4, NAV1, NAV3, NBAS, NBEA, NCBP1, NCKAP1, NCOA3, NCOA6, NCOR1, NCOR2, NDRG3,
NDST1, NDUFA10, NDUFS1, NDUFV2, NEDD1, NEIL3, NEK1, NEK7, NEK9, NEMF, NF1, NFATC1, NFATC3, NFE2L2, NFIC, NFXL1, NFYC, NID1, NIN, NINL, NIPAL2, NIPBL, NIPSNAP2, NKTR, NNT,
NOMO1, NOMO2, NOMO3, NONO, NOX4, NPAT, NPEPPS, NPHP4, NPLOC4, NPTN, NR1D2, NR2C1, NR3C1, NRBP1, NRBP2, NRDC, NRF1, NSD1, NSD2, NSD3, NSMCE2, NUDT4, NUP133, NUP153, NUP42,
NUP43, NUP54, NUP88, NUP98, NUS1, NUSAP1, OAT, OCIAD1, OGA, OGDH, OGT, OMA1, OPA1, ORC2, ORC3, ORC4, OSBPL9, OTUD4, OTULIN, OVOL2, OXCT1, OXSR1, P4HB, PABPC1, PABPC3,
PABPC4, PABPN1, PAIP1, PAIP2, PAK2, PALLD, PAM, PAN3, PAPOLA, PAPOLG, PAPPA2, PAPSS1, PARD3, PARG, PARN, PARP12, PARP4, PARP8, PATL1, PBRM1, PCCA, PCCB, PCID2, PCM1, PCMT1,
PCMTD1, PCNX1, PCYT1A, PDAP1, PDCD11, PDCD6IP, PDE10A, PDE4D, PDE4DIP, PDE7A, PDE8A, PDHX, PDIA3, PDIA4, PDIA6, PDK1, PDLIM1, PDLIM5, PDPK1, PDPK2P, PDPR, PDS5A, PDS5B, PDXDC1, PDXDC2P,
PDZRN3, PEAK1, PEX13, PFKFB4, PGAP1, PGS1, PHACTR4, PHC3, PHF20, PHF21A, PHF3, PHF7, PHF8, PHGDH, PHIP, PHKB, PHLDB2, PHLPP1, PHTF1, PI4KA, PIAS1, PIAS2, PICALM, PIK3C2A, PIK3C2B,
PIK3C3, PIK3R1, PIP5K1A, PITPNA, PITPNB, PKD2, PKM, PKN2, PKNOX1, PKP1, PKP4, PLCL1, PLCL2, PLEC, PLEKHA1, PLEKHA2, PLEKHA5, PLEKHA7, PLOD2, PLPP1, PLPP3, PLXDC2, PLXNA2, PMS1, PMS2,
PNISR, PNN, POGZ, POLA1, POLB, POLE, POLH, POLI, POLR1A, POLR2A, POM121, POM121B, POM121C, POPDC1, PPA2, PPARA, PPFIA1, PPHLN1, PPIL2, PPIL4, PPIL6, PPM1B, PPME1, PPP1CB, PPP1R12A,
PPP1R12B, PPP1R12C, PPP1R13B, PPP2R3A, PPP2R5C, PPP3CB, PPP4R1, PPP5C, PPP6R1, PPP6R2, PPP6R3, PRB1, PRB2, PRB3, PRB4, PRDM5, PRDX6, PRELID2, PREX2, PRH1, PRH2, PRIMPOL, PRKAA1, PRKACB, PRKCSH,
PRKDC, PRKRIP1, PRP4K, PRPF3, PRPSAP1, PRPSAP2, PRR14L, PRRC2A, PRRC2B, PRRC2C, PRRX1, PRUNE1, PSAP, PSD3, PSMB1, PSMD1, PSMD11, PSMD13, PSME3, PSME3IP1, PSME4, PSMF1, PSPC1, PTAR1, PTBP2,
PTCD3, PTGES3, PTGR1, PTGR2, PTK2, PTP4A2, PTPN11, PTPN12, PTPN13, PTPN14, PTPN2, PTPN4, PTPRA, PTPRF, PTPRG, PTPRJ, PTPRK, PTPRM, PTTG1IP, PUM1, PUM2, QKI, QRICH1, QRICH2, QSER1,
R3HDM1, RAB12, RAB18, RAB23, RAB28, RAB2A, RAB3GAP1, RAB3GAP2, RAB3IP, RAB5C, RAB6A, RAB6C, RAB6D, RAB7A, RABEP1, RABGAP1, RABGAP1L, RABGEF1, RAC1, RACK1, RAD23B, RAD50, RAF1, RALGAPA1, RALY,
RANBP1, RANBP17, RANBP2, RANBP9, RAPGEF6, RAPH1, RARS1, RARS2, RASA1, RASA2, RASSF3, RAVER2, RB1CC1, RBBP4, RBM25, RBM26, RBM27, RBM33, RBM39, RBM41, RBM5, RBM6, RBMS1, RBX1, RC3H1,
RC3H2, RDX, REPS1, RERE, REV1, REV3L, RFC1, RHEB, RHOA, RHOBTB3, RHOT1, RIC1, RIC8B, RICTOR, RIGI, RIT1, RLF, RMND5A, RNASEH2B, RNF115, RNF13, RNF144A, RNF168, RNGTT, RNPS1,
ROBO1, ROBO2, ROR1, ROR2, RPA1, RPAP2, RPL14, RPL17, RPL19, RPL31, RPL37A, RPL37AP8, RPL5, RPL8, RPLP0, RPLP0P6, RPRD1A, RPRD1B, RPRD2, RPS15A, RPS17, RPS27, RPS3, RPS6, RPS6KA3,
RPS6KC1, RPTOR, RRAS2, RREB1, RRP36, RRP7A, RRP7BP, RSBN1, RSF1, RSRC1, RSRC2, RSU1, RTEL1, RTF1, RTF2, RTN4, RUFY1, RUNX1T1, RYK, RYR2, SACS, SAE1, SAFB, SAMD4A, SANBR,
SAR1A, SART3, SBF2, SCAF11, SCAF4, SCAF8, SCAMP4, SCAP, SCD, SCHIP1, SCMH1, SCNM1, SCUBE3, SCYL2, SDF4, SDHAF2, SDHC, SEC11A, SEC14L1, SEC23A, SEC24B, SEC31A, SEC61A1, SEC63, SECISBP2,
SEMA3C, SEMA5A, SENP1, SENP6, SEPSECS, SEPTIN10, SEPTIN11, SEPTIN9, SERINC3, SERINC5, SETD2, SETD3, SETD5, SF1, SF3B3, SFMBT2, SFXN1, SGK3, SGMS1, SGPP2, SH3KBP1, SHOC1, SHOC2, SHPRH, SHQ1,
SIN3A, SIPA1L1, SIPA1L2, SIRT5, SKA3, SKIL, SKP1, SLAIN2, SLC16A10, SLC1A4, SLC20A2, SLC25A24, SLC25A26, SLC25A3, SLC25A30, SLC2A12, SLC30A5, SLC35D4, SLC35F5, SLC38A1, SLC38A2, SLC38A7, SLC45A4, SLC4A7, SLC71A2,
SLC8A1, SLC9D1, SLF1, SLF2, SLK, SLMAP, SLTM, SMAD1, SMAD2, SMAD5, SMARCA2, SMARCA4, SMARCA5, SMARCC1, SMARCD1, SMC1A, SMC3, SMC5, SMC6, SMCHD1, SMG1, SMG6, SMN1, SMN2, SMU1,
SMURF2, SND1, SNRK, SNRNP48, SNRPN, SNURF, SNX1, SNX13, SNX14, SNX2, SNX25, SNX27, SNX5, SNX6, SOBP, SOCS7, SOD2, SORBS1, SORT1, SOS2, SOX13, SOX5, SOX6, SP100, SP3,
SPAG9, SPATA7, SPATS2, SPATS2L, SPECC1, SPECC1L, SPG11, SPG21, SPICE1, SPIDR, SPIN1, SPIRE1, SPPL2A, SPRED2, SPRR1B, SPTAN1, SRBD1, SREBF2, SRP54, SRP72, SRPK1, SRRM2, SRSF11, SS18, SSBP2,
SSH1, SSH2, ST13, ST13P4, ST13P5, ST3GAL5, ST3GAL6, ST6GAL1, STAG1, STAG2, STAM, STAMBP, STARD7, STARD9, STAT3, STAU1, STAU2, STIL, STK11, STK3, STK33, STK38, STK39, STRN, STRN3,
STT3A, STT3B, STX6, STYX, SUCO, SUGP2, SUMF1, SUN1, SUPT16H, SUPT20H, SUPV3L1, SUSD1, SUV39H2, SUZ12, SWT1, SYK, SYMPK, SYNE1, SYNE2, SYT15, SYT15B, TAB2, TACC1, TADA2A, TAF12,
TAF15, TAF1B, TAF1D, TAF4B, TALDO1, TANC1, TANC2, TAOK1, TAOK3, TARS3, TASOR, TAX1BP1, TBC1D1, TBC1D14, TBC1D22A, TBC1D4, TBCD, TBCE, TBCEL, TBK1, TBL1XR1, TBX5, TCERG1, TCF12, TCP1,
TCP11L1, TDRD12, TDRD3, TEAD1, TET1, TET2, TEX2, TFDP1, TFDP3, TFRC, TGFB1, TGOLN2, THAP4, THBS1, THSD4, TIA1, TIAM2, TIMM23, TIMM23B, TIMMDC1, TJP1, TLE4, TLK1, TLK2, TLN1,
TMCC1, TMED2, TMED4, TMEFF1, TMEM116, TMEM138, TMEM164, TMEM165, TMEM181, TMEM220, TMEM245, TMEM38B, TMEM39A, TMEM50B, TMEM63A, TMEM65, TMEM67, TMEM71, TMEM87A, TMF1, TMLHE, TMPO, TMTC1, TNIK, TNKS,
TNKS2, TNPO1, TNPO3, TNRC6A, TNRC6C, TNS2, TOGARAM1, TOMM70, TOP1, TOP2A, TOP3A, TOPBP1, TPGS2, TPI1, TPM1, TPM4, TPT1, TPT1P8, TPTEP2-CSNK1E, TRA2B, TRAF6, TRAK2, TRAPPC11, TRAPPC9, TRIM2,
TRIM24, TRIM25, TRIM33, TRIO, TRIP12, TRIT1, TRMT1L, TRMT2B, TRMU, TRNAU1AP, TRPC1, TRPM7, TRRAP, TSG101, TSN, TSPAN12, TTBK2, TTC27, TTC28, TTLL5, TUBGCP3, TUBGCP5, TUSC3, TUT4, TVP23B,
TVP23C, TVP23C-CDRT4, TXNDC11, TXNRD3, TYMS, UACA, UBA2, UBA3, UBA6, UBAP2, UBAP2L, UBASH3B, UBB, UBE2D2, UBE2G1, UBE2H, UBE2I, UBE2J2, UBE2K, UBE2L3, UBE2L5, UBE2W, UBE3A, UBE3B, UBE3C,
UBE4B, UBP1, UBQLN1, UBR1, UBR3, UBR4, UBR5, UBXN2A, UBXN4, UGGT1, UGGT2, UGP2, UHRF2, UNC13B, UPF2, UQCC1, UQCRC2, UQCRH, UQCRHL, URB2, USO1, USP1, USP13, USP14, USP22,
USP25, USP28, USP3, USP32, USP33, USP34, USP4, USP42, USP46, USP48, USP53, USP54, USP6, USP8, USP9X, USPL1, UTP14A, UTP14C, UTP6, UTRN, UVRAG, VCAN, VCL, VCP, VDAC1,
VDAC2, VEZT, VLDLR, VMP1, VPS11, VPS13A, VPS13B, VPS13C, VPS13D, VPS26C, VPS35, VPS35L, VPS37A, VPS41, VPS53, VRK2, VTA1, VTI1A, VTI1B, VWA8, WAC, WAPL, WARS1, WDFY3, WDHD1,
WDR26, WDR33, WDR37, WDR43, WDR59, WDR7, WDR70, WDSUB1, WIPI1, WNK1, WNK2, WSB1, WWC2, XBP1, XPO1, XPO4, XPO5, XPO7, XPR1, XRCC5, XRN1, XRN2, YEATS2, YLPM1, YME1L1,
YWHAE, YWHAZ, YY1, YY1AP1, ZBTB20, ZBTB35, ZBTB44, ZC3H11A, ZC3H11B, ZC3H12C, ZC3H6, ZC3H7A, ZCCHC4, ZCCHC7, ZDHHC17, ZDHHC20, ZDHHC21, ZEB1, ZFAND4, ZFAND6, ZFAT, ZFC3H1, ZFR, ZFX, ZFYVE9,
ZMYM2, ZMYM4, ZMYND11, ZMYND8, ZNF148, ZNF207, ZNF236, ZNF267, ZNF280D, ZNF292, ZNF382, ZNF394, ZNF512, ZNF521, ZNF532, ZNF608, ZNF638, ZNF644, ZNF652, ZNF670, ZNF791, ZNF800, ZNF827, ZNF836, ZNF841,
ZRANB1, ZYG11B, ZZEF1, ZZZ3
